# post-embryonic hemopoiesis

Organism: Homo sapiens
Source: miEAA, miRPathDB GO Biological process mature

microRNAs (1):
hsa-miR-30b-5p
